Pathway: BIOCARTA_EOSINOPHILS_PATHWAY
Species: Rattus norvegicus
Database: MSigDB C2, Enrichment Map gene sets
Note: members projected from human orthologs

Genes (7):
- Ccl11 (C-C motif chemokine ligand 11)
- RT1-Da (RT1 class II, locus Da)
- Csf2 (colony stimulating factor 2)
- Il5 (interleukin 5)
- Ccl5 (C-C motif chemokine ligand 5)
- RT1-Db1 (RT1 class II, locus Db1)
- Ccr3 (C-C motif chemokine receptor 3)
